Transcription factor: SP4 (Sp4 transcription factor) (part 3 of 4)
Species: Homo sapiens
Database: TFLink, small- and large-scale evidence

Targets, continued:
MSX2, MT-CO1, MT-ND1, MT-ND4, MT-ND4L, MT-ND5, MT1F, MT1X, MT2A, MTA1, MTA2, MTA3, MTAP, MTARC1, MTARC2, MTBP, MTCH1, MTCH2, MTCL1, MTCL2, MTCL3, MTCP1, MTDH, MTERF1, MTERF2,
MTERF3, MTERF4, MTF1, MTF2, MTFP1, MTFR1, MTFR1L, MTFR2, MTG1, MTG2, MTHFD1, MTHFD1L, MTHFD2, MTHFD2L, MTHFR, MTHFS, MTHFSD, MTIF2, MTIF3, MTM1, MTMR10, MTMR11, MTMR12, MTMR14, MTMR2,
MTMR3, MTMR4, MTMR7, MTMR8, MTMR9, MTNAP1, MTNR1A, MTOR, MTPAP, MTPN, MTR, MTRES1, MTREX, MTRF1, MTRF1L, MTRFR, MTRR, MTSS1, MTSS2, MTTP, MTURN, MTUS1, MTUS2, MTX1, MTX2,
MTX3, MUC1, MUC3A, MUL1, MUS81, MUTYH, MVB12A, MVD, MVK, MX1, MXD1, MXD3, MXI1, MXRA7, MXRA8, MYADM, MYB, MYBBP1A, MYBL1, MYBL2, MYBPC2, MYC, MYCBP, MYCBP2, MYCBPAP,
MYCL, MYCN, MYD88, MYDGF, MYEF2, MYEOV, MYG1, MYH10, MYH11, MYH14, MYH7B, MYH9, MYL11, MYL12A, MYL12B, MYL5, MYL6, MYL6B, MYLIP, MYLK, MYNN, MYO10, MYO15A, MYO15B, MYO18A,
MYO19, MYO1B, MYO1C, MYO1D, MYO1E, MYO1F, MYO3A, MYO5B, MYO6, MYO9A, MYO9B, MYOCD, MYOM1, MYOM3, MYORG, MYPOP, MYRF, MYRIP, MYSM1, MYT1, MZF1, MZT1, MZT2A, MZT2B, N4BP2,
N4BP2L1, N4BP3, NAA10, NAA15, NAA16, NAA30, NAA35, NAA38, NAA40, NAA50, NAA60, NAA80, NAAA, NAB1, NAB2, NABP1, NABP2, NACA, NACAD, NACC1, NACC2, NADK, NADK2, NADSYN1, NAE1,
NAF1, NAGA, NAGK, NAGLU, NAGPA, NAGS, NAIF1, NALF1, NAMPT, NANOS1, NANOS3, NANP, NAP1L1, NAP1L3, NAP1L4, NAPA, NAPB, NAPEPLD, NAPG, NAPRT, NARF, NARS2, NASP, NAT1, NAT10,
NAT14, NAT9, NATD1, NAV1, NAV2, NAXE, NBAS, NBDY, NBEA, NBEAL1, NBEAL2, NBL1, NBN, NBPF1, NBPF11, NBPF14, NBPF19, NBPF3, NBR1, NCALD, NCAM1, NCAN, NCAPD2, NCAPD3, NCAPG,
NCAPG2, NCAPH, NCAPH2, NCBP1, NCBP2, NCBP2AS2, NCBP3, NCCRP1, NCDN, NCK1, NCK2, NCKAP5L, NCKIPSD, NCLN, NCOA1, NCOA2, NCOA3, NCOA4, NCOA5, NCOA6, NCOA7, NCOR1, NCOR2, NCR3LG1, NCS1,
NCSTN, NDC1, NDC80, NDE1, NDEL1, NDFIP1, NDFIP2, NDOR1, NDRG1, NDRG2, NDRG4, NDST1, NDST2, NDST3, NDUFA10, NDUFA11, NDUFA12, NDUFA13, NDUFA2, NDUFA3, NDUFA5, NDUFA6, NDUFA7, NDUFA9, NDUFAB1,
NDUFAF1, NDUFAF2, NDUFAF3, NDUFAF4, NDUFAF5, NDUFAF6, NDUFAF7, NDUFAF8, NDUFB1, NDUFB10, NDUFB11, NDUFB2, NDUFB3, NDUFB5, NDUFB6, NDUFB7, NDUFB9, NDUFC1, NDUFC2, NDUFC2-KCTD14, NDUFS1, NDUFS2, NDUFS3, NDUFS6, NDUFS7,
NDUFS8, NDUFV1, NDUFV2, NDUFV3, NEBL, NECAB2, NECAB3, NECAP2, NECTIN1, NECTIN2, NECTIN3, NEDD1, NEDD4, NEDD4L, NEDD8, NEDD8-MDP1, NEFH, NEFM, NEIL1, NEIL2, NEIL3, NEK1, NEK10, NEK3, NEK4,
NEK6, NEK7, NEK8, NELFA, NELFB, NELFCD, NELFE, NELL2, NEMF, NEMP1, NEMP2, NENF, NEO1, NES, NET1, NETO1, NEU1, NEU3, NEURL1, NEURL1B, NEURL2, NEURL4, NEUROD1, NEUROD2, NEUROD4,
NEUROG1, NEUROG2, NEXN, NF1, NF2, NFASC, NFAT5, NFATC1, NFATC2IP, NFATC3, NFATC4, NFE2, NFE2L1, NFE2L2, NFE2L3, NFIA, NFIB, NFIC, NFIL3, NFIX, NFKB1, NFKB2, NFKBIA, NFKBIB, NFKBID,
NFKBIE, NFKBIL1, NFKBIZ, NFRKB, NFS1, NFU1, NFX1, NFYA, NFYB, NFYC, NGDN, NGEF, NGLY1, NGRN, NHEJ1, NHERF1, NHERF2, NHLRC2, NHLRC3, NHLRC4, NHP2, NHS, NHSL1, NHSL2, NHSL3,
NIBAN1, NIBAN2, NIBAN3, NICN1, NICOL1, NID1, NIF3L1, NIFK, NIM1K, NIN, NINJ1, NINL, NIP7, NIPA2, NIPAL1, NIPAL3, NIPAL4, NIPBL, NIPSNAP1, NIPSNAP2, NIPSNAP3A, NIPSNAP3B, NISCH, NIT1, NIT2,
NKAIN1, NKAIN2, NKAIN3, NKAIN4, NKAP, NKAPD1, NKD1, NKD2, NKIRAS1, NKIRAS2, NKPD1, NKRF, NKTR, NKX1-2, NKX2-1, NKX2-2, NKX2-3, NKX2-8, NKX3-2, NKX6-1, NLE1, NLGN1, NLGN2, NLK, NLN,
NLRC5, NLRP1, NLRP14, NMB, NMBR, NMD3, NME1, NME2, NME3, NME4, NME6, NME7, NME9, NMNAT1, NMNAT3, NMRAL1, NMRK1, NMRK2, NMT1, NMT2, NNT, NOAZFP, NOB1, NOC2L, NOC3L,
NOC4L, NOCT, NOD2, NOG, NOL10, NOL11, NOL12, NOL3, NOL4, NOL4L, NOL6, NOL7, NOL8, NOL9, NOLC1, NOM1, NONO, NOP10, NOP14, NOP16, NOP2, NOP53, NOP56, NOP58, NOP9,
NOPCHAP1, NOS1AP, NOS3, NOSIP, NOTCH1, NOTCH2, NOTCH2NLA, NOTCH3, NOVA1, NOVA2, NOXA1, NOXO1, NPAS1, NPAS2, NPAS3, NPAT, NPBWR2, NPC1, NPC2, NPDC1, NPEPPS, NPHP1, NPHP3, NPHP4, NPHS1,
NPIPB2, NPLOC4, NPM1, NPM3, NPNT, NPPC, NPR1, NPRL2, NPRL3, NPTN, NPTX1, NPTX2, NPTXR, NPW, NQO1, NQO2, NR1D1, NR1D2, NR1H2, NR1H3, NR2C1, NR2C2, NR2C2AP, NR2E1, NR2F1,
NR2F2, NR2F6, NR3C1, NR3C2, NR4A1, NR4A2, NR4A3, NR6A1, NRARP, NRAS, NRBF2, NRBP1, NRBP2, NRCAM, NRDC, NRDE2, NREP, NRF1, NRG1, NRG2, NRGN, NRIP1, NRIP3, NRL, NRM,
NRN1, NRN1L, NRP1, NRP2, NRSN2, NRXN2, NRXN3, NSA2, NSD1, NSD2, NSD3, NSDHL, NSFL1C, NSG1, NSG2, NSL1, NSMCE2, NSMCE4A, NSMF, NSRP1, NSUN2, NSUN3, NSUN6, NSUN7, NT5C,
NT5C1A, NT5C2, NT5C3A, NT5C3B, NT5DC1, NT5DC2, NT5DC3, NT5M, NTAN1, NTAQ1, NTF3, NTF4, NTHL1, NTMT1, NTMT2, NTN1, NTN3, NTN4, NTNG1, NTNG2, NTPCR, NTRK1, NTRK2, NTRK3, NTSR1,
NUAK1, NUAK2, NUB1, NUBP1, NUBP2, NUCB1, NUCB2, NUCKS1, NUCLEOLIN, NUDC, NUDCD1, NUDCD2, NUDCD3, NUDT1, NUDT11, NUDT12, NUDT15, NUDT16, NUDT16L1, NUDT17, NUDT18, NUDT19, NUDT2, NUDT21, NUDT22,
NUDT3, NUDT4, NUDT4B, NUDT5, NUDT6, NUDT7, NUDT8, NUDT9, NUF2, NUFIP1, NUFIP2, NUMA1, NUMB, NUMBL, NUP107, NUP133, NUP153, NUP155, NUP160, NUP188, NUP205, NUP210, NUP214, NUP37, NUP42,
NUP43, NUP50, NUP54, NUP58, NUP62, NUP62CL, NUP85, NUP88, NUP93, NUP98, NUPR1, NUS1, NUSAP1, NUTF2, NUTM1, NVL, NXF1, NXN, NXNL2, NXPE3, NXPH1, NXPH2, NXPH3, NXPH4, NXT1,
NYAP1, OAF, OARD1, OAT, OAZ1, OAZ2, OAZ3, OBI1, OBSCN, OBSCN-AS1, OBSL1, OCA2, OCC1, OCEL1, OCIAD1, OCLN, ODAD1, ODAD3, ODAD4, ODC1, ODF2, ODR4, OFD1, OGA, OGDH,
OGDHL, OGFOD1, OGFOD2, OGFOD3, OGFR, OGFRL1, OGG1, OGT, OIP5, OLA1, OLFM1, OLFM2, OLFM3, OLFML2B, OLFML3, OLIG1, OLIG2, OMA1, ONECUT2, OOEP, OPA1, OPA3, OPHN1, OPN3, OPRD1,
OPRL1, OPTN, ORAI1, ORAI2, ORAI3, ORC1, ORC2, ORC3, ORC4, ORC6, ORMDL1, ORMDL2, ORMDL3, OS9, OSBP, OSBP2, OSBPL10, OSBPL11, OSBPL1A, OSBPL2, OSBPL3, OSBPL5, OSBPL6, OSBPL7, OSBPL8,
OSBPL9, OSCAR, OSCP1, OSER1, OSGEP, OSGEPL1, OSGIN1, OSGIN2, OSMR, OSR2, OST4, OSTC, OSTF1, OSTM1, OTOG, OTOP2, OTUB1, OTUB2, OTUD1, OTUD3, OTUD5, OTUD6B, OTUD7A, OTUD7B, OTULIN,
OTULINL, OTX1, OTX2, OVCA2, OVOL2, OXA1L, OXCT1, OXLD1, OXNAD1, OXR1, OXSR1, OXTR, P2RX1, P2RX4, P2RX5, P2RX6, P2RY2, P2RY6, P3H1, P3H2, P3H3, P3H4, P4HA1, P4HA2, P4HA3,
P4HB, PA2G4, PAAF1, PAAT, PABIR1, PABIR2, PABIR3, PABPC1, PABPC1L, PABPC4, PABPN1, PACC1, PACRG, PACS1, PACS2, PACSIN1, PACSIN2, PACSIN3, PADI2, PAF1, PAFAH1B1, PAFAH1B2, PAFAH1B3, PAFAH2, PAG1,
PAGR1, PAH, PAICS, PAIP1, PAIP2, PAIP2B, PAK1, PAK1IP1, PAK2, PAK4, PAK5, PAK6, PALB2, PALD1, PALLD, PALM, PALM2AKAP2, PALM3, PALS1, PALS2, PAM, PAM16, PAMR1, PAN2, PAN3,
PANK1, PANK2, PANK3, PANK4, PANO1, PANX1, PANX2, PAOX, PAPLN, PAPOLA, PAPOLG, PAPPA, PAPSS1, PAPSS2, PAQR3, PAQR4, PAQR5, PAQR6, PAQR7, PAQR8, PAQR9, PARD3, PARD3B, PARD6A, PARD6B,
PARD6G, PARK7, PARL, PARN, PARP1, PARP10, PARP11, PARP12, PARP16, PARP2, PARP3, PARP4, PARP6, PARP8, PARP9, PARPBP, PARS2, PASK, PATJ, PATL1, PATZ1, PAWR, PAX2, PAX5, PAX6,
PAX7, PAX9, PAXBP1, PAXX, PBRM1, PBX1, PBX2, PBX3, PBX4, PBXIP1, PC, PCBD1, PCBD2, PCBP1, PCBP2, PCBP3, PCBP4, PCCA, PCCB, PCDH1, PCDH10, PCDH17, PCDH18, PCDH7, PCDH8,
PCDH9, PCDHA2, PCDHAC1, PCDHAC2, PCDHB10, PCDHB14, PCDHB2, PCDHB3, PCDHGA10, PCDHGA4, PCDHGB6, PCDHGB7, PCED1A, PCED1B, PCF11, PCGF1, PCGF2, PCGF3, PCGF5, PCID2, PCIF1, PCK2, PCLAF, PCLO, PCM1,
PCMT1, PCMTD1, PCMTD2, PCNA, PCNP, PCNT, PCNX1, PCNX2, PCNX3, PCNX4, PCOLCE, PCOLCE2, PCP4L1, PCSK1, PCSK2, PCSK4, PCSK5, PCSK6, PCSK7, PCTP, PCYOX1L, PCYT1A, PCYT2, PDAP1, PDCD1,
PDCD10, PDCD11, PDCD2, PDCD2L, PDCD4, PDCD5, PDCD6, PDCD6IP, PDCD7, PDCL, PDCL3, PDE10A, PDE11A, PDE12, PDE1B, PDE2A, PDE3A, PDE3B, PDE4A, PDE4C, PDE4D, PDE4DIP, PDE5A, PDE6B, PDE6D,
PDE7A, PDE7B, PDE8A, PDE9A, PDF, PDGFA, PDGFB, PDGFC, PDGFD, PDGFRA, PDHA1, PDHB, PDHX, PDIA3, PDIA4, PDIA6, PDIK1L, PDK1, PDK2, PDK3, PDLIM1, PDLIM2, PDLIM3, PDLIM4, PDLIM5,
PDLIM7, PDP1, PDP2, PDPK1, PDPR, PDRG1, PDS5A, PDS5B, PDSS1, PDSS2, PDXDC1, PDXK, PDXP, PDZD11, PDZD2, PDZD4, PDZD7, PDZD8, PDZD9, PEAK1, PEAK3, PEBP1, PEBP4, PECR, PEDS1,
PEDS1-UBE2V1, PEF1, PEG10, PELI1, PELI2, PELI3, PELO, PELP1, PEMT, PEPD, PER1, PER2, PER3, PERM1, PERP, PES1, PET100, PET117, PEX1, PEX10, PEX11A, PEX11B, PEX11G, PEX12, PEX13,
PEX14, PEX16, PEX19, PEX2, PEX26, PEX3, PEX39, PEX5, PEX6, PEX7, PFAS, PFDN1, PFDN2, PFDN4, PFDN6, PFKFB1, PFKFB2, PFKFB3, PFKL, PFKM, PFKP, PFN1, PFN2, PFN3, PGAM1,
PGAM2, PGAM5, PGAP1, PGAP2, PGAP3, PGAP4, PGBD1, PGBD2, PGBD4, PGBD5, PGD, PGF, PGGHG, PGGT1B, PGK1, PGLS, PGM1, PGM2, PGM2L1, PGM3, PGM5, PGP, PGPEP1, PGR, PGRMC1,
PGRMC2, PGS1, PHACTR1, PHACTR2, PHACTR3, PHACTR4, PHAF1, PHB1, PHB2, PHC1, PHC2, PHC3, PHETA1, PHF1, PHF10, PHF11, PHF12, PHF13, PHF14, PHF19, PHF20, PHF21A, PHF21B, PHF23, PHF24,
PHF3, PHF5A, PHF6, PHF7, PHF8, PHGDH, PHIP, PHKA2, PHKB, PHKG2, PHLDA1, PHLDA2, PHLDA3, PHLDB1, PHLDB2, PHLPP1, PHOSPHO1, PHOSPHO2, PHPT1, PHRF1, PHTF1, PHTF2, PHYH, PHYHIP, PHYKPL,
PI4K2A, PI4KA, PI4KB, PIAS1, PIAS2, PIAS3, PIAS4, PIBF1, PICALM, PICK1, PIDD1, PIERCE1, PIEZO1, PIF1, PIGA, PIGBOS1, PIGC, PIGF, PIGG, PIGH, PIGK, PIGL, PIGM, PIGN, PIGO,
PIGP, PIGQ, PIGS, PIGT, PIGU, PIGV, PIGW, PIGX, PIGZ, PIH1D1, PIH1D2, PIK3AP1, PIK3C2A, PIK3C2B, PIK3CB, PIK3CD, PIK3IP1, PIK3R1, PIK3R2, PIK3R3, PIK3R5, PIKFYVE, PILRA, PIM1, PIM2,
PIM3, PIMREG, PIN1, PIN4, PINK1, PINLYP, PINX1, PIP4K2A, PIP4K2B, PIP4K2C, PIP4P1, PIP4P2, PIP5K1B, PIP5K1C, PIP5KL1, PIPOX, PIR, PISD, PITPNA, PITPNB, PITPNC1, PITPNM1, PITPNM2, PITRM1, PITX1,
PITX2, PITX3, PIWIL4, PJA1, PJA2, PJVK, PKD1, PKD1L2, PKD2, PKDCC, PKIA, PKIG, PKM, PKMYT1, PKN1, PKN2, PKN3, PKNOX1, PKNOX2, PKP2, PKP3, PKP4, PLA2G12A, PLA2G15, PLA2G3,
PLA2G4B, PLA2G4C, PLA2G6, PLA2G7, PLAA, PLAAT3, PLAC8, PLAG1, PLAGL2, PLAT, PLAU, PLAUR, PLBD1, PLBD2, PLCB3, PLCB4, PLCD1, PLCD3, PLCG1, PLCG2, PLCH1, PLCH2, PLCL1, PLCXD1, PLD1,
PLD2, PLD3, PLD4, PLD5, PLD6, PLEC, PLEKHA1, PLEKHA2, PLEKHA3, PLEKHA4, PLEKHA5, PLEKHA8, PLEKHB1, PLEKHB2, PLEKHD1, PLEKHF1, PLEKHF2, PLEKHG1, PLEKHG2, PLEKHG3, PLEKHG4, PLEKHG4B, PLEKHG5, PLEKHH1, PLEKHH2,
PLEKHH3, PLEKHJ1, PLEKHM1, PLEKHM3, PLEKHN1, PLEKHO1, PLEKHO2, PLGRKT, PLIN2, PLIN3, PLIN5, PLK1, PLK2, PLK3, PLK4, PLLP, PLOD1, PLOD2, PLOD3, PLP1, PLP2, PLPBP, PLPP1, PLPP3, PLPP4,
PLPP5, PLPP6, PLPPR2, PLPPR3, PLRG1, PLS1, PLS3, PLSCR1, PLSCR3, PLSCR4, PLTP, PLXDC1, PLXDC2, PLXNA2, PLXNA3, PLXNA4, PLXNB1, PLXNB2, PLXNB3, PLXNC1, PLXND1, PM20D2, PMAIP1, PMEL, PMEPA1,
PMF1, PML, PMM1, PMM2, PMP22, PMPCA, PMPCB, PMS1, PMS2, PMVK, PNCK, PNISR, PNKD, PNKP, PNMA1, PNMA2, PNMA8A, PNMT, PNN, PNO1, PNPLA2, PNPLA3, PNPLA4, PNPLA6, PNPLA7,
PNPLA8, PNPO, PNPT1, PNRC1, PNRC2, POC1A, POC1B, POC5, PODNL1, PODXL, PODXL2, POFUT1, POFUT2, POFUT3, POFUT4, POGK, POGLUT1, POGLUT2, POGLUT3, POGZ, POLA1, POLA2, POLB, POLD1, POLD2,
POLD3, POLD4, POLDIP2, POLDIP3, POLE, POLE2, POLE3, POLE4, POLG, POLG2, POLH, POLK, POLL, POLM, POLN, POLR1A, POLR1C, POLR1D, POLR1E, POLR1F, POLR1G, POLR2A, POLR2B, POLR2D, POLR2E,
POLR2F, POLR2G, POLR2H, POLR2I, POLR2J, POLR2J3, POLR2K, POLR2L, POLR2M, POLR3A, POLR3B, POLR3C, POLR3D, POLR3E, POLR3F, POLR3G, POLR3GL, POLR3H, POLR3K, POLRMT, POM121, POM121C, POMGNT1, POMP, POMT1,
POMT2, PON2, POP1, POP4, POP5, POP7, POPDC1, POR, PORCN, POT1, POU2AF3, POU2F1, POU2F2, POU2F3, POU3F1, POU3F2, POU3F3, POU3F4, POU4F2, POU5F1, POU6F1, PPA1, PPA2, PPAN, PPARA,
PPARD, PPARG, PPARGC1B, PPAT, PPCDC, PPCS, PPDPF, PPEF1, PPFIA1, PPFIA3, PPFIA4, PPFIBP1, PPFIBP2, PPHLN1, PPIA, PPIB, PPID, PPIE, PPIF, PPIG, PPIH, PPIL2, PPIL3, PPIL4, PPIL6,
PPIP5K2, PPL, PPM1A, PPM1B, PPM1D, PPM1E, PPM1G, PPM1H, PPM1J, PPM1K, PPM1L, PPM1M, PPM1N, PPME1, PPOX, PPP1CA, PPP1CB, PPP1CC, PPP1R10, PPP1R11, PPP1R12A, PPP1R12B, PPP1R12C, PPP1R13B, PPP1R13L,
PPP1R14A, PPP1R14B, PPP1R14C, PPP1R15A, PPP1R15B, PPP1R16A, PPP1R16B, PPP1R18, PPP1R1A, PPP1R2, PPP1R21, PPP1R26, PPP1R35, PPP1R37, PPP1R3B, PPP1R3D, PPP1R3E, PPP1R3F, PPP1R3G, PPP1R8, PPP1R9A, PPP1R9B, PPP2CA, PPP2CB, PPP2R1A,
PPP2R1B, PPP2R2A, PPP2R2C, PPP2R2D, PPP2R3A, PPP2R3B, PPP2R3C, PPP2R5A, PPP2R5B, PPP2R5C, PPP2R5D, PPP2R5E, PPP3CA, PPP3CB, PPP3CC, PPP3R1, PPP4C, PPP4R1, PPP4R2, PPP4R3A, PPP4R3B, PPP4R4, PPP5C, PPP5D1P, PPP6C,
PPP6R1, PPP6R2, PPP6R3, PPRC1, PPT1, PPT2, PPTC7, PPWD1, PQBP1, PRAC1, PRAC2, PRADC1, PRAF2, PRAG1, PRAME, PRC1, PRCC, PRCP, PRDM1, PRDM10, PRDM11, PRDM12, PRDM14, PRDM15, PRDM2,
PRDM4, PRDM5, PRDM6, PRDM8, PRDM9, PRDX1, PRDX2, PRDX3, PRDX4, PRDX5, PRDX6, PREB, PRELID1, PRELID2, PRELID3A, PREPL, PREX1, PRH1, PRICKLE1, PRICKLE2, PRICKLE3, PRICKLE4, PRIM1, PRIM2, PRIMA1,
PRIMPOL, PRKAA1, PRKAA2, PRKAB1, PRKAB2, PRKACA, PRKACB, PRKAG1, PRKAG2, PRKAR1A, PRKAR1B, PRKAR2B, PRKCA, PRKCB, PRKCD, PRKCE, PRKCG, PRKCH, PRKCI, PRKCQ, PRKCSH, PRKCZ, PRKD1, PRKD2, PRKD3,
PRKDC, PRKG1, PRKG2, PRKN, PRKRA, PRKRIP1, PRLHR, PRM3, PRMT1, PRMT2, PRMT2IP, PRMT3, PRMT5, PRMT6, PRMT7, PRMT9, PRNP, PROCA1, PROCR, PROKR1, PROM1, PRORP, PROS1, PROSER1, PROSER3,
PROX1, PRP4K, PRPF18, PRPF19, PRPF3, PRPF31, PRPF38A, PRPF38B, PRPF39, PRPF40A, PRPF40B, PRPF6, PRPF8, PRPS1, PRPS2, PRPSAP1, PRPSAP2, PRR11, PRR12, PRR13, PRR14, PRR14L, PRR15, PRR16, PRR29,
PRR3, PRR34, PRR35, PRR36, PRR5, PRR5-ARHGAP8, PRR5L, PRR7, PRRC1, PRRC2A, PRRC2B, PRRC2C, PRRG1, PRRG2, PRRG4, PRRT1, PRRT2, PRRT3, PRRT4, PRRX2, PRSS16, PRSS22, PRSS27, PRSS35, PRSS36,
PRSS50, PRSS56, PRSS8, PRTFDC1, PRTG, PRUNE1, PRUNE2, PRXL2A, PRXL2B, PRXL2C, PSAP, PSAPL1, PSAT1, PSCA, PSD, PSD2, PSD3, PSD4, PSEN1, PSEN2, PSENEN, PSIP1, PSKH1, PSMA1, PSMA2,
PSMA3, PSMA4, PSMA5, PSMA6, PSMA7, PSMB1, PSMB10, PSMB3, PSMB4, PSMB6, PSMB7, PSMB8, PSMB9, PSMC1, PSMC2, PSMC3, PSMC3IP, PSMC4, PSMC5, PSMC6, PSMD1, PSMD10, PSMD11, PSMD12, PSMD13,
PSMD2, PSMD3, PSMD5, PSMD6, PSMD7, PSMD8, PSMD9, PSME1, PSME2, PSME3, PSME3IP1, PSME4, PSMF1, PSMG1, PSMG2, PSMG3, PSMG4, PSORS1C1, PSPC1, PSPH, PSRC1, PSTK, PSTPIP1, PSTPIP2, PTAFR,
PTBP1, PTBP2, PTBP3, PTCD1, PTCD2, PTCD3, PTCH1, PTCH2, PTDSS1, PTDSS2, PTEN, PTER, PTF1A, PTGDR, PTGDS, PTGER1, PTGER2, PTGER3, PTGER4, PTGES, PTGES2, PTGES3, PTGES3L, PTGFRN, PTGIR,
PTGIS, PTGR1, PTGR2, PTH1R, PTHLH, PTK2, PTK2B, PTK6, PTK7, PTMA, PTMS, PTOV1, PTP4A1, PTP4A2, PTP4A3, PTPA, PTPMT1, PTPN1, PTPN11, PTPN12, PTPN13, PTPN14, PTPN18, PTPN2, PTPN21,
PTPN23, PTPN4, PTPN5, PTPN6, PTPN7, PTPN9, PTPRA, PTPRD, PTPRE, PTPRF, PTPRG, PTPRH, PTPRK, PTPRM, PTPRN, PTPRN2, PTPRO, PTPRS, PTPRU, PTRH1, PTRH2, PTRHD1, PTTG1, PTTG1IP, PUDP,
PUF60, PUM1, PUM2, PUM3, PURA, PURB, PURG, PUS1, PUS7, PUS7L, PUSL1, PVR, PWP1, PWWP2A, PWWP3A, PXDC1, PXDN, PXK, PXMP2, PXMP4, PXN, PXT1, PXYLP1, PYCR2, PYCR3,
PYGB, PYGL, PYGM, PYGO1, PYGO2, PYM1, PYROXD1, PYROXD2, PYURF, PYY, QARS1, QDPR, QKI, QNG1, QPCT, QPCTL, QPRT, QRFPR, QRICH1, QRSL1, QSER1, QSOX1, QSOX2, QTGAL, QTMAN,
QTRT1, QTRT2, R3HCC1, R3HCC1L, R3HDM1, R3HDM2, R3HDM4, RAB10, RAB11A, RAB11B, RAB11FIP1, RAB11FIP2, RAB11FIP3, RAB11FIP4, RAB11FIP5, RAB12, RAB13, RAB14, RAB15, RAB18, RAB1A, RAB1B, RAB20, RAB21, RAB22A,
RAB23, RAB24, RAB25, RAB26, RAB27A, RAB27B, RAB28, RAB2A, RAB2B, RAB30, RAB31, RAB32, RAB33A, RAB33B, RAB34, RAB35, RAB36, RAB37, RAB38, RAB39A, RAB3A, RAB3B, RAB3C, RAB3D, RAB3GAP2,
RAB3IL1, RAB3IP, RAB40B, RAB40C, RAB43, RAB4B, RAB5A, RAB5B, RAB5C, RAB5IF, RAB6A, RAB6B, RAB7A, RAB8A, RAB8B, RAB9A, RAB9B, RABAC1, RABEP1, RABEP2, RABEPK, RABGAP1, RABGAP1L, RABGEF1, RABGGTA,
RABGGTB, RABIF, RABL2A, RABL2B, RABL3, RABL6, RAC1, RAC3, RACGAP1, RAD1, RAD17, RAD18, RAD21, RAD21L1, RAD23A, RAD23B, RAD50, RAD51, RAD51AP1, RAD51AP2, RAD51B, RAD51C, RAD51D, RAD52, RAD54B,
RAD54L, RAD9A, RAD9B, RADIL, RAET1G, RAF1, RAG1, RAI1, RAI14, RAI2, RALA, RALB, RALBP1, RALGAPA2, RALGAPB, RALGDS, RALGPS1, RALGPS2, RALY, RAMP2, RAN, RANBP1, RANBP10, RANBP17, RANBP2,
RANBP3, RANBP6, RANBP9, RANGAP1, RANGRF, RAP1A, RAP1B, RAP1GAP, RAP1GAP2, RAP1GDS1, RAP2A, RAP2B, RAP2C, RAPGEF1, RAPGEF2, RAPGEF3, RAPGEF5, RAPGEF6, RAPGEFL1, RAPH1, RARA, RARG, RARS1, RARS2, RASA1,
RASA2, RASA3, RASA4, RASAL1, RASAL2, RASAL3, RASD1, RASD2, RASGEF1A, RASGEF1B, RASGRF1, RASGRP2, RASGRP4, RASIP1, RASL10A, RASL10B, RASL11A, RASL11B, RASSF10, RASSF2, RASSF3, RASSF4, RASSF5, RASSF7, RASSF8,
RAVER1, RAVER2, RAX, RB1, RB1CC1, RBAK, RBAK-RBAKDN, RBBP4, RBBP5, RBBP6, RBBP7, RBBP9, RBCK1, RBFA, RBFOX2, RBFOX3, RBIS, RBKS, RBL1, RBM10, RBM11, RBM12, RBM12B, RBM14, RBM15,
RBM15B, RBM17, RBM19, RBM20, RBM22, RBM23, RBM25, RBM27, RBM28, RBM3, RBM33, RBM34, RBM38, RBM39, RBM4, RBM41, RBM42, RBM45, RBM47, RBM48, RBM4B, RBM5, RBM6, RBM7, RBM8A,
RBMS1, RBMX, RBMXL1, RBP1, RBP5, RBPJ, RBPJL, RBPMS, RBSN, RBX1, RC3H1, RC3H2, RCAN1, RCAN2, RCAN3, RCBTB1, RCBTB2, RCC1, RCC1L, RCC2, RCCD1, RCE1, RCHY1, RCL1, RCN1,
RCN2, RCN3, RCOR1, RCOR2, RCOR3, RDH10, RDH11, RDH13, RDH14, RDM1, RDX, RECK, RECQL, RECQL4, RECQL5, REEP4, REEP5, REEP6, REL, RELA, RELB, RELCH, RELL1, RELL2, RELN,
RELT, RENBP, REPIN1, REPS1, REPS2, RER1, RERE, RESF1, REST, RET, RETREG1, RETREG2, RETREG3, RETSAT, REV1, REV3L, REX1BD, REXO1, REXO4, REXO5, RFC1, RFC2, RFC3, RFC4, RFC5,
RFESD, RFFL, RFK, RFLNA, RFNG, RFPL2, RFT1, RFTN1, RFWD3, RFX1, RFX2, RFX3, RFX4, RFX5, RFX6, RFX7, RFXANK, RGCC, RGL1, RGL2, RGL3, RGMA, RGMB, RGP1, RGS10,
RGS12, RGS14, RGS16, RGS19, RGS2, RGS20, RGS3, RGS5, RGS6, RGS7, RGS9, RGS9BP, RHBDD3, RHBDF1, RHBDF2, RHBDL1, RHBDL3, RHBG, RHCE, RHCG, RHEB, RHEBL1, RHOB, RHOBTB1, RHOBTB2,
RHOBTB3, RHOC, RHOD, RHOF, RHOG, RHOQ, RHOT1, RHOT2, RHOV, RHPN1, RHPN2, RIBC1, RIBC2, RIC1, RIC8A, RIC8B, RICTOR, RIDA, RIF1, RIGI, RILP, RILPL1, RILPL2, RIMKLA, RIMKLB,
RIMOC1, RIMS1, RIMS2, RIMS3, RIMS4, RIN1, RIN3, RIOK2, RIOK3, RIOX1, RIOX2, RIPK1, RIPK2, RIPK4, RIPOR1, RIPOR3, RIT1, RITA1, RLF, RLIG1, RLIM, RMC1, RMDN1, RMDN2, RMDN3,
RMI1, RMI2, RMND1, RMND5A, RMND5B, RMP64, RNASE4, RNASEH1, RNASEH2A, RNASEH2B, RNASEH2C, RNASEK, RNASEK-C17orf49, RNASEL, RNASET2, RND1, RND2, RND3, RNF10, RNF103, RNF11, RNF114, RNF115, RNF121, RNF122,
RNF123, RNF126, RNF128, RNF13, RNF130, RNF135, RNF138, RNF139, RNF14, RNF141, RNF144B, RNF145, RNF146, RNF149, RNF151, RNF152, RNF157, RNF166, RNF167, RNF168, RNF170, RNF175, RNF181, RNF182, RNF185,
RNF187, RNF19A, RNF19B, RNF2, RNF20, RNF207, RNF208, RNF212, RNF213, RNF214, RNF215, RNF216, RNF217, RNF220, RNF225, RNF227, RNF24, RNF25, RNF26, RNF31, RNF32, RNF34, RNF38, RNF4, RNF40,
RNF41, RNF43, RNF44, RNF5, RNF6, RNF7, RNF8, RNFT1, RNFT2, RNGTT, RNH1, RNPEP, RNPEPL1, RNPS1, RO60, ROBO3, ROCK1, ROCK2, ROGDI, ROM1, ROMO1, ROPN1L, ROR1, ROR2, RORA,
RORB, RORC, RP2, RP9, RPA1, RPA2, RPA3, RPAIN, RPAP1, RPAP2, RPAP3, RPE, RPF1, RPF2, RPGR, RPGRIP1L, RPH3AL, RPIA, RPL10, RPL10A, RPL11, RPL12, RPL13, RPL13A, RPL14,
RPL15, RPL17, RPL17-C18orf32, RPL18, RPL18A, RPL19, RPL21, RPL22, RPL23, RPL23A, RPL24, RPL26, RPL26L1, RPL27, RPL27A, RPL28, RPL29, RPL3, RPL31, RPL32, RPL34, RPL35, RPL35A, RPL36, RPL36A,
RPL36A-HNRNPH2, RPL36AL, RPL37, RPL37A, RPL38, RPL39, RPL39L, RPL3L, RPL41, RPL5, RPL6, RPL7, RPL7A, RPL8, RPL9, RPLP0, RPLP1, RPLP2, RPN1, RPN2, RPP14, RPP21, RPP25, RPP25L, RPP30,
RPP38, RPP40, RPRD1A, RPRD1B, RPRD2, RPRM, RPRML, RPS10, RPS10-NUDT3, RPS11, RPS12, RPS13, RPS14, RPS15, RPS15A, RPS16, RPS17, RPS18, RPS19, RPS19BP1, RPS2, RPS20, RPS21, RPS23, RPS24,
RPS25, RPS26, RPS27, RPS27A, RPS27L, RPS28, RPS29, RPS3, RPS3A, RPS4X, RPS6, RPS6KA1, RPS6KA2, RPS6KA3, RPS6KA4, RPS6KA5, RPS6KA6, RPS6KB1, RPS6KB2, RPS6KC1, RPS7, RPS8, RPS9, RPSA, RPTOR,
RPUSD1, RPUSD2, RPUSD3, RPUSD4, RRAGA, RRAGB, RRAGC, RRAGD, RRAS, RRAS2, RRBP1, RREB1, RRM1, RRM2, RRM2B, RRN3, RRP1, RRP12, RRP15, RRP1B, RRP36, RRP7A, RRP8, RRP9, RRS1,
RSAD1, RSAD2, RSBN1, RSBN1L, RSF1, RSL1D1, RSPH1, RSPH14, RSPH3, RSPH4A, RSPH6A, RSPH9, RSPO2, RSPO3, RSPRY1, RSRC1, RSRC2, RSRP1, RSU1, RTBDN, RTCA, RTCB, RTEL1, RTEL1-TNFRSF6B, RTF1,
RTF2, RTKN, RTKN2, RTL10, RTL5, RTL6, RTL8A, RTL8B, RTL8C, RTN1, RTN2, RTN3, RTN4, RTN4IP1, RTN4R, RTN4RL1, RTN4RL2, RTRAF, RTTN, RUBCN, RUBCNL, RUFY1, RUFY2, RUFY3, RUFY4,
RUMY1, RUMY2, RUMY4, RUNDC1, RUNDC3A, RUNDC3B, RUNX1, RUNX1T1, RUNX3, RUSC1, RUSC2, RUSF1, RUVBL1, RUVBL2, RWDD1, RWDD2A, RWDD2B, RWDD3, RWDD4, RXFP4, RXRA, RXRB, RXYLT1, RYK, RYR1,
RYR2, RYR3, S100A1, S100A10, S100A11, S100A13, S100A16, S100A2, S100A4, S100B, S100PBP, S1PR1, S1PR2, S1PR3, S1PR5, SAAL1, SAC3D1, SACK1B, SACK1D, SACK1E, SACK1F, SACK1G, SACM1L, SACS, SAE1,
SAFB, SAFB2, SALL1, SALL2, SALL3, SAMD10, SAMD11, SAMD13, SAMD14, SAMD3, SAMD4A, SAMD4B, SAMD5, SAMD8, SAMHD1, SAMM50, SAMTOR, SANBR, SAP130, SAP18, SAP25, SAP30, SAP30BP, SAP30L, SAPCD2,
SAR1A, SAR1B, SARAF, SARDH, SARM1, SARNP, SARS1, SARS2, SART1, SART3, SASS6, SAT1, SAT2, SATB2, SATL1, SAXO1, SAXO2, SAXO5, SAXO6, SAYSD1, SBDS, SBF1, SBF2, SBK2, SBNO1,
SBNO2, SCAF1, SCAF11, SCAF4, SCAF8, SCAI, SCAMP1, SCAMP2, SCAMP3, SCAMP4, SCAMP5, SCAND1, SCAND3, SCAP, SCAPER, SCARA3, SCARB1, SCARF1, SCARF2, SCD, SCD5, SCFD1, SCFD2, SCG3, SCGB2B2,
SCGB3A2, SCHIP1, SCIN, SCLT1, SCLY, SCMH1, SCML1, SCN1B, SCN3B, SCN4A, SCN4B, SCN5A, SCN8A, SCN9A, SCNM1, SCNN1A, SCNN1G, SCO1, SCO2, SCPEP1, SCRIB, SCRN2, SCRN3, SCUBE1, SCUBE2,
SCUBE3, SCYL1, SCYL2, SCYL3, SDAD1, SDC1, SDC2, SDC4, SDCBP, SDCBP2, SDCCAG8, SDE2, SDF2, SDF2L1, SDF4, SDHA, SDHAF1, SDHAF2, SDHAF3, SDHAF4, SDHB, SDHC, SDK1, SDK2, SDR39U1,
SEC11A, SEC11C, SEC13, SEC14L1, SEC14L2, SEC14L5, SEC16A, SEC22A, SEC22B, SEC22C, SEC23A, SEC23B, SEC23IP, SEC24A, SEC24B, SEC24C, SEC31A, SEC61A1, SEC61A2, SEC61B, SEC62, SEC63, SECISBP2, SECISBP2L, SECTM1,
SEH1L, SEL1L, SEL1L2, SEL1L3, SELENBP1, SELENOF, SELENOH, SELENOI, SELENOK, SELENOM, SELENON, SELENOO, SELENOS, SELENOV, SELENOW, SELL, SELPLG, SEMA3B, SEMA3C, SEMA3G, SEMA4A, SEMA4B, SEMA4C, SEMA4D, SEMA4F,
SEMA4G, SEMA5A, SEMA5B, SEMA6A, SEMA6C, SEMA6D, SEMA7A, SENP1, SENP3, SENP3-EIF4A1, SENP5, SENP6, SENP7, SENP8, SEPHS1, SEPTIN1, SEPTIN10, SEPTIN11, SEPTIN2, SEPTIN4, SEPTIN5, SEPTIN6, SEPTIN7, SEPTIN8, SEPTIN9,
SERAC1, SERBP1, SERF2, SERGEF, SERHL2, SERINC3, SERINC4, SERINC5, SERP1, SERPINB1, SERPINB6, SERPINB8, SERPINE1, SERPINE2, SERPING1, SERPINH1, SERPINI1, SERTAD1, SERTAD2, SERTAD3, SERTAD4, SERTM1, SESN1, SESN2, SESN3,
SESTD1, SET, SETBP1, SETD1A, SETD1B, SETD2, SETD3, SETD4, SETD5, SETD6, SETD7, SETD9, SETDB1, SETDB2, SETMAR, SETX, SEZ6, SEZ6L, SEZ6L2, SF1, SF3A1, SF3A2, SF3A3, SF3B1, SF3B2,
SF3B3, SF3B4, SF3B5, SF3B6, SFI1, SFMBT1, SFMBT2, SFN, SFPQ, SFR1, SFRP1, SFRP2, SFRP5, SFSWAP, SFT2D1, SFT2D2, SFT2D3, SFTA2, SFTA3, SFTPC, SFXN2, SFXN3, SFXN4, SFXN5, SGCA,
SGCE, SGF29, SGK1, SGK3, SGMS1, SGMS2, SGO1, SGO2, SGPL1, SGPP2, SGSH, SGSM1, SGSM2, SGSM3, SGTA, SGTB, SH2B1, SH2B3, SH2D3A, SH2D3C, SH2D4A, SH2D5, SH2D6, SH2D7, SH3BGR,
SH3BGRL2, SH3BGRL3, SH3BP1, SH3BP2, SH3BP5, SH3D19, SH3GL1, SH3GL2, SH3GL3, SH3GLB1, SH3GLB2, SH3KBP1, SH3PXD2A, SH3PXD2B, SH3RF1, SH3RF2, SH3YL1, SHANK1, SHANK2, SHARPIN, SHB, SHBG, SHC1, SHC2, SHC3,
SHC4, SHE, SHFL, SHISA2, SHISA4, SHISA5, SHISA7, SHISA8, SHISAL2B, SHKBP1, SHLD2, SHLD3, SHMT1, SHMT2, SHOC2, SHOX2, SHPK, SHPRH, SHROOM1, SHROOM3, SHTN1, SIAE, SIAH1, SIAH3, SIDT2,
SIGIRR, SIGMAR1, SIK2, SIK3, SIL1, SIM1, SIM2, SIN3A, SIN3B, SINHCAF, SIPA1, SIPA1L1, SIPA1L3, SIRAL1, SIRAL2, SIRPA, SIRT1, SIRT2, SIRT3, SIRT4, SIRT5, SIRT6, SIRT7, SIVA1, SIX1,
SIX2, SIX3, SIX4, SIX5, SIX6, SKA1, SKA2, SKAP2, SKI, SKIC2, SKIC3, SKIC8, SKIDA1, SKIL, SKOR1, SKP1, SKP2, SLAIN1, SLAIN2, SLBP, SLC10A3, SLC10A7, SLC11A2, SLC12A1, SLC12A2,
SLC12A4, SLC12A5, SLC12A7, SLC12A8, SLC12A9, SLC13A5, SLC15A4, SLC16A1, SLC16A10, SLC16A11, SLC16A13, SLC16A2, SLC16A3, SLC16A4, SLC16A5, SLC16A6, SLC16A7, SLC16A9, SLC17A5, SLC17A6, SLC17A7, SLC17A9, SLC18A2, SLC18A3, SLC19A1
